Set: IL6 LY10 UP GROUP2
Species: Homo sapiens
Database: SignatureDB (Staudt laboratory)

Genes (9):
- CD36
- CXCL9
- GNAQ
- IL2RB
- MMP7
- PTPN1
- TCF12
- TYRO3
- ZBTB20
